Therapeutic Target Database, successful target

Drugs by highest clinical status
Approved: E-2007 (inhibitor)
Investigative: AMG-889436 (agonist); joro toxin (blocker (channel blocker)); ATPO (antagonist); (S)-5-fluorowillardiine (agonist); [3H]AMPA (agonist); [3H]CNQX (modulator)

Function: Receptor for glutamate that functions as ligand-gated ion channel in the central nervous system and plays an important role in excitatory synaptic transmission. L-glutamate acts as an excitatory neurotransmitter at many synapses in the centralnervous system. Binding of the excitatory neurotransmitter L- glutamate induces a conformation change, leading to the opening of the cation channel, and thereby converts the chemical signal to an electrical impulse. The receptor then desensitizes rapidly and enters a transient inactive state, characterized by the presence of bound agonist. In the presence of CACNG4 or CACNG7 or CACNG8, shows resensitization which is characterized by a delayed accumulation of current flux upon continued application of glutamate.
Class: Glutamate-gated ion channel
Synonyms: Glutamate receptor ionotropic, AMPA 4; GluRD; GluR4; GluA4; GRIA4; AMPAselective glutamate receptor 4
Gene: GRIA4
Target: Glutamate receptor AMPA 4 (GRIA4)
